# D-423MG

Organism: Homo sapiens
Source: Enrichr library DepMap WG CRISPR Screens Sanger CellLines 2019
Set type: genes whose CRISPR knockout reduces the fitness of a cancer cell line
Resource: https://depmap.org/

Genes (777):
AARS2, ACAD9, ACKR4, ACOT6, ACOX1, ACR, ACTB, ACTR3, ACTR5, ACTR8, ADAM32, ADAMTS2, ADAR, ADAT3, ADH5, ADPRS, AGAP5, AGR2, AHSA1, AIRIM, AK3, ALDH16A1, ALDH9A1, ALG13, ALKAL1,
ALOX5, AMACR, AMY1B, ANKRD11, ANKRD22, ANKRD52, ANLN, AP1S2, ARFRP1, ARHGAP11A, ARHGAP11B, ARHGAP6, ARHGEF9, ARID5A, ARMC5, ARPC2, ART3, ASCC3, ASIC1, ASIP, ATF4, ATF7IP, ATG10, ATG9A, ATP5F1B,
ATP5F1C, ATP5ME, ATP5MK, ATP5PB, ATP5PD, ATP5PF, ATP5PO, AUP1, AURKAIP1, BAP1, BARD1, BAZ2B, BCS1L, BIRC6, BLM, BMAL1, BORA, BPTF, BRCA1, BRD2, BRPF1, BRWD3, BSN, BTBD3, BTF3,
BTF3L4, BUD13, C11orf42, C12orf75, C14orf39, C16orf90, C19orf53, C6orf89, CAD, CAPS2, CARS2, CCAR1, CCDC144NL, CCDC152, CCDC178, CCDC6, CCDC74B, CCDC86, CCNB1, CCNC, CCND3, CCNL1, CCNYL1, CDH17, CDIPT,
CDK12, CDK4, CDS2, CELSR2, CENPO, CENPP, CENPQ, CEP192, CEP290, CFAP20, CFAP410, CFLAR, CHCHD1, CHCHD3, CHD1, CHD8, CHMP5, CHORDC1, CHTF8, CLASRP, CLUH, CMTR1, CNOT1, COA3, COA5,
COA6, COG3, COQ2, COQ3, COQ4, COX10, COX11, COX18, COX20, COX5A, COX5B, COX6B1, COX6C, COX7C, COXFA4, CSH2, CSTF1, CSTF2, CSTL1, CTDNEP1, CTDSP2, CTPS1, CTU1, CTU2, CUL1,
CXXC1, CYC1, CYCS, CYP2D6, CYP39A1, DARS2, DCAF12, DCTN4, DDX28, DDX3X, DDX55, DHPS, DHX30, DHX33, DHX35, DICER1, DIPK2B, DIS3, DLD, DMAC1, DMAC2, DNAAF10, DNAJC11, DNM1L, DNMT1,
DOHH, DPAGT1, DPH1, DROSHA, DYNC1I1, DYNLL1, DYNLT5, E4F1, EAPP, ECSIT, EFHC1, EFR3A, EHMT2, EIF1AY, EIF2AK4, EIF3H, EIF4B, EIF4G2, ELK1, ELP2, ELP5, ELP6, EMC2, EMC3, EMC7,
ENO2, EPN1, ERBB3, ERCC6L, EXOC1, EXOC2, EXOSC1, FAF2, FAM133B, FAM168A, FAM50A, FAM91A1, FANCM, FARS2, FASN, FASTKD5, FBXO24, FBXO42, FDX1, FDXR, FERMT2, FES, FFAR2, FH, FMC1-LUC7L2,
FNBP4, FNTB, FTSJ3, FUBP1, FXN, FZR1, GABARAP, GABPB1, GADD45GIP1, GAR1, GCSH, GEMIN2, GEN1, GFER, GFM1, GLE1, GLRX5, GLYR1, GNB1L, GOLT1B, GON4L, GPX4, GSTA1, GSTA5, GTF2H3,
GTF2H4, GTF2IRD2B, GTF3C3, GTF3C4, GTF3C5, GUCA1C, H2AC11, H2AC12, H2AC18, H2AC19, H2AC20, H3-3B, H3C8, H4C9, HBS1L, HCCS, HGS, HIGD1A, HIRA, HNRNPM, HSCB, HSD17B10, HSPA13, HSPD1, HUS1,
HYOU1, IBA57, ICE2, IDI1, IGLON5, IKBKG, IL3RA, ILK, IMMT, ING3, INHBE, INTS12, INTS14, INTS15, IPO7, ISCA1, ISCA2, ISLR2, ISM1, ITGAV, ITGB5, ITPR2, KANSL1, KAT5, KCNJ9,
KCTD10, KDM1A, KDM5B, KDSR, KIF5A, KLF10, KLHDC8A, KLHL9, KLRF2, KRT4, KRTAP13-3, KRTAP19-3, KRTAP19-7, KRTAP5-3, KRTAP5-5, KRTAP9-2, LACC1, LAGE3, LAMTOR2, LAMTOR4, LAMTOR5, LARS2, LCE5A, LCMT1, LGALS9,
LGI1, LIG3, LILRA4, LIMS1, LMNB1, LOC101059918, LOC729020, LRPPRC, LRRC37B, LSM10, LY96, LYRM7, LZIC, MAEA, MAGEB5, MAN2C1, MAP2K7, MAP3K7, MARS2, MATR3, MBTPS1, MCL1, MCMBP, MCTS1, MED16,
MED19, MED25, MED26, MED29, METAP1, METAP2, METTL17, METTL3, MFN1, MIB1, MIS18A, MIS18BP1, MLST8, MLX, MMGT1, MMS19, MOB4, MOCS3, MORF4L2, MPHOSPH8, MPP2, MRE11, MRGBP, MRPL1, MRPL10,
MRPL11, MRPL12, MRPL15, MRPL16, MRPL17, MRPL18, MRPL19, MRPL2, MRPL20, MRPL21, MRPL22, MRPL23, MRPL27, MRPL28, MRPL35, MRPL37, MRPL38, MRPL39, MRPL4, MRPL40, MRPL41, MRPL42, MRPL43, MRPL44, MRPL45,
MRPL47, MRPL48, MRPL49, MRPL50, MRPL52, MRPL53, MRPL55, MRPL57, MRPL9, MRPS16, MRPS17, MRPS18A, MRPS18B, MRPS18C, MRPS2, MRPS22, MRPS23, MRPS24, MRPS25, MRPS26, MRPS27, MRPS28, MRPS30, MRPS31, MRPS33,
MRPS34, MRPS35, MRPS5, MRPS6, MRS2, MT1H, MTERF4, MTFMT, MTG1, MTG2, MTPAP, MVD, MYG1, MYH9, MZT2B, NAA25, NAA35, NARS2, NCF1, NDOR1, NDUFA1, NDUFA10, NDUFA11, NDUFA13, NDUFA3,
NDUFA5, NDUFA6, NDUFA8, NDUFA9, NDUFAB1, NDUFAF3, NDUFAF4, NDUFAF7, NDUFAF8, NDUFB1, NDUFB10, NDUFB2, NDUFB4, NDUFB5, NDUFB7, NDUFB8, NDUFC1, NDUFC2, NDUFS1, NDUFS2, NDUFS5, NDUFS7, NDUFS8, NDUFV1, NELFA,
NFE2L3, NFRKB, NGRN, NHLRC2, NME6, NMT1, NOL11, NOP2, NOTCH2NLA, NPHP3, NRTN, NSMCE1, NSMCE2, NSMCE3, NSMCE4A, NUMA1, NUP188, NUP35, NUP58, NUTM2F, NXF1, NXPE1, OGDH, OIP5, ORC3,
ORC5, OS9, OSBP, OTUD5, OXA1L, PA2G4, PABIR1, PABPC4, PABPC5, PAPOLA, PARL, PARP11, PARS2, PCDHGA1, PCM1, PCYOX1L, PDCL2, PDE12, PDSS1, PET117, PGAM1, PGBD3, PGK1, PGS1, PHF12,
PIGC, PIGK, PIK3C3, PIK3CD, PIK3R4, PKN2, PLGLB1, PNISR, PNMA6A, POLG, POLI, POLR1D, POLR1E, POLR1G, POLRMT, PPA2, PPHLN1, PPIL1, PPP1CA, PPP2R2A, PPRC1, PRADC1, PRDM10, PRKRA, PRP4K,
PRR22, PRRC2A, PSG2, PSMF1, PTAR1, PTCD3, PTH2R, PTK2, PTMS, PTPA, PTPMT1, PYURF, QRSL1, R3HDM2, RAB18, RAB7A, RAD23A, RAD50, RAD9A, RALYL, RANBP1, RARS2, RB1CC1, RBBP7, RBFA,
RBM28, RELA, RFPL2, RHOF, RHOG, RIDA, RMI1, RMI2, RNASEK, RNF103-CHMP3, RNF148, RNF168, RNF31, RNF4, RNF40, ROMO1, RPIA, RPL10, RPN1, RPN2, RPP25L, RPRD2, RPUSD4, RRAGA, RSAD1,
RTCB, RTEL1, RTN4IP1, SAMHD1, SARS2, SART1, SATL1, SCAP, SCGB1C1, SCO2, SDHB, SDHD, SEC16A, SEL1L, SEPHS2, SEPSECS, SETD2, SETDB1, SFSWAP, SFTA2, SGF29, SHQ1, SKP2, SLC25A1, SLC25A41,
SLC25A5, SLC25A51, SLC35B4, SLC4A7, SLF2, SLX4, SMARCD1, SMCHD1, SNAP23, SNX6, SOD2, SPATA17, SPG21, SRC, SREK1IP1, SRF, SRP72, SRPRB, SSBP1, STARD7, STAT3, STEEP1, STK11, STRADB, STT3A,
STX4, STX5, STXBP3, SUPT4H1, SURF4, SURF6, SYVN1, TAF13, TAF3, TAF5, TAF8, TAS2R10, TAS2R50, TBK1, TBP, TDRD10, TEFM, TELO2, TFAM, TFB1M, TFB2M, THG1L, TIMCC, TIMM22, TIMM23,
TIMM29, TIMM50, TIMMDC1, TLK2, TM2D2, TM2D3, TMEM126B, TMEM167A, TMEM184C, TMEM242, TMEM258, TMEM273, TOMM20, TOMM70, TPI1, TRAIP, TRAPPC13, TRAT1, TRIM37, TRIP12, TRIP13, TRMT10C, TRMT11, TRMT6, TRMT61A,
TSEN15, TSEN54, TTC19, TTC4, TTF1, TTF2, TUBB2B, TUFM, TWNK, UBA3, UBA5, UBA6, UBC, UBE3D, UBQLN4, UBR5, UCHL5, UFL1, UGT2B28, UQCR10, UQCRB, UQCRC1, UQCRC2, UQCRQ, USP36,
USP8, USP9X, UTP23, VARS2, VBP1, VHL, VMA22, VMAC, VPS13D, VPS16, VPS35, VPS36, VPS37A, VPS4A, VPS50, VPS52, VPS53, WAPL, WARS2, WDR24, WDR46, WDR55, WDR59, WDR7, WDR74,
WDR83, WNT6, XAGE3, XPO5, XRN1, YARS2, YIPF5, YPEL5, YTHDF2, ZC3H10, ZC3H13, ZFC3H1, ZFX, ZMAT2, ZMYND8, ZNF143, ZNF20, ZNF471, ZNF486, ZNF501, ZNF511, ZNF574, ZNF593, ZNF638, ZNF730,
ZNHIT3, ZRANB2
